Organism: Mus musculus
Source: Gene Ontology annotations
Aspect: biological process
Evidence codes: IDA direct assay; IMP mutant phenotype

Genes annotated directly (5):
- Kctd9 (potassium channel tetramerisation domain containing 9): acts upstream of or within, IMP PMID:31024568
- Slamf6 (SLAM family member 6): involved in, IMP PMID:18031695
- Slamf1 (signaling lymphocytic activation molecule family member 1): involved in, IMP PMID:18031695
- Elf4 (E74 like ETS transcription factor 4): involved in, IDA PMID:12387738
- Emp2 (epithelial membrane protein 2): involved in, IMP PMID:28295343

GO term: natural killer cell proliferation
The expansion of a natural killer cell population by cell division.
Identifier: GO:0001787
Synonyms: NK cell proliferation
Parent terms: is a natural killer cell activation; is a lymphocyte proliferation
